CSNK2A1 (casein kinase 2 alpha 1)
Homo sapiens, KEA3, PTMsigDB library

Content: substrates from PTMsigDB

Substrates (239):
ABCA1 ABCC1 ABCF1 ACE AIP AKT1 AMPH ANP32A ANP32B APOE ARNT ARRB2 ATF1 ATXN3 BCAM BIK BIRC5 BMI1 BRCA1 BRMS1 C1R CALM3 CALU CAPZA1 CARD9
CASP2 CASQ2 CAST CAV2 CBX1 CCNF CCNH CD5 CD6 CDC25B CDC25C CDC27 CDC34 CDC37 CDH1 CDK1 CDKN1B CEBPD CERS4 CERS5 CERS6 CETN1 CETN2 CFTR CLIP1
COL17A1 CORO1C CREB1 CSNK2A1 CSNK2B CTDP1 CTNNA1 DAXX DDIT3 DLG3 DNAJB2 DPF3 ECD ECE1 EEF1D EHMT2 EIF2S2 EIF3J EIF4EBP1 EIF4G1 EIF4G2 EIF5 ERCC3 ESR1 EXOSC9
F5 FAF1 FGA FGF14 FMR1 FOSB FURIN G3BP1 GADD45GIP1 GGA1 GMFB GMNN GPI HCLS1 HDAC1 HDAC2 HDAC3 HDAC6 HES6 HHEX HMGN1 HNRNPA1 HNRNPC HOXB7 HSP90AA1
HSP90AB1 IFI16 IGF2R IGFBP1 IGFBP3 IL16 IP6K2 JUN KDM1A KIR3DL1 L1CAM LEF1 LIG1 MAPK1 MAPK9 MAPRE2 MAX MAZ MCM2 MDC1 MDM2 MECOM MEF2A MME MRE11
MRTO4 MUS81 MYB MYBL1 MYBL2 MYC MYCN MYF5 MYH10 MYH2 MYH9 MYL12B NASP NCAPG NCAPH NCF1 NCOA2 NCOR1 NCOR2 NFKBIA NFKBIB NOL3 NOTCH1 NPHP1 NR1H3
NR3C2 NR4A1 OCLN OTUB1 PACS1 PAK1 PAWR PAX3 PDCD5 PDCL PDIA6 PGR PIAS1 PIK3R1 PIN4 PIP4K2A PKD2 PLD1 PML PPP1R2 PRPF3 PSEN2 PTEN PTGES3 RAD1
RAD51 RAD9A RANGAP1 RELA RGS19 RIGI RIOK1 RNF7 RNPS1 RPS6KA4 RPS6KA5 RRAD RRN3 SAT1 SEPTIN2 SERPINF1 SET SHOX SIRT1 SLBP SLC3A2 SLC9A5 SLITRK1 SMC3 SNAI1
SNCA SPTBN1 SRF SRPK1 SSB SSRP1 STARD10 STAT1 STC2 STX1A TARDBP TELO2 TERF1 TFAP2A TFPI TINF2 TLE1 TNFAIP1 TOP1 TOP2A TP53 TSPY1 TTI1 TUBB3 TWIST1
TYMS UBE2R2 UIMC1 USP7 VDR VHL VTN WAS WASF2 WEE1 XPC XRCC1 XRCC4 YY1
